# Rokitansky Kuster Hauser syndrome

Organism: Homo sapiens
Source: Enrichr library DisGeNET
Set type: genes associated with a disease
Resource: https://www.disgenet.org

Genes (19):
OXTR SHOX LHX1 AKT1 HOXA10 ESR1 WNT9B AMH GALT WNT7A HNF1B LAMC1 HTC2 SPZ1 WNT4 HOXC8 DLG1 PTK2B PBX1
